Set: DG(22:6(4Z,7Z,10Z,13Z,16Z,19Z)/20:5(5Z,8Z,11Z,14Z,17Z)/0:0)
Species: Homo sapiens
Database: Harmonizome dataset HMDB Metabolites of Enzymes
Link: http://www.hmdb.ca/metabolites/HMDB07781
Set type: metabolite
Association: protein-metabolite associations by manual literature curation
Measurement: association by literature curation

Genes (120):
- AGK (acylglycerol kinase)
- AKAP13 (A-kinase anchoring protein 13)
- ARAF (A-Raf proto-oncogene, serine/threonine kinase)
- ARHGAP29 (Rho GTPase activating protein 29)
- ARHGAP45 (Rho GTPase activating protein 45)
- ARHGEF2 (Rho/Rac guanine nucleotide exchange factor 2)
- ARHGEF28 (Rho guanine nucleotide exchange factor 28)
- AWAT1 (acyl-CoA wax alcohol acyltransferase 1)
- AWAT2 (acyl-CoA wax alcohol acyltransferase 2)
- BRAF (B-Raf proto-oncogene, serine/threonine kinase)
- CDC42BPA (CDC42 binding protein kinase alpha)
- CDC42BPB (CDC42 binding protein kinase beta)
- CDC42BPG (CDC42 binding protein kinase gamma)
- CDIPT (CDP-diacylglycerol--inositol 3-phosphatidyltransferase)
- CDS1 (CDP-diacylglycerol synthase 1)
- CDS2 (CDP-diacylglycerol synthase 2)
- CEL (carboxyl ester lipase)
- CHN1 (chimerin 1)
- CHN2 (chimerin 2)
- CHPT1 (choline phosphotransferase 1)
- CIT (citron rho-interacting serine/threonine kinase)
- DAGLA (diacylglycerol lipase alpha)
- DAGLB (diacylglycerol lipase beta)
- DEF8 (differentially expressed in FDCP 8 homolog)
- DGAT1 (diacylglycerol O-acyltransferase 1)
- DGAT2 (diacylglycerol O-acyltransferase 2)
- DGAT2L6 (diacylglycerol O-acyltransferase 2 like 6)
- DGKA (diacylglycerol kinase alpha)
- DGKB (diacylglycerol kinase beta)
- DGKD (diacylglycerol kinase delta)
- DGKE (diacylglycerol kinase epsilon)
- DGKG (diacylglycerol kinase gamma)
- DGKH (diacylglycerol kinase eta)
- DGKI (diacylglycerol kinase iota)
- DGKK (diacylglycerol kinase kappa)
- DGKQ (diacylglycerol kinase theta)
- DGKZ (diacylglycerol kinase zeta)
- GAL3ST1 (galactose-3-O-sulfotransferase 1)
- GMIP (GEM interacting protein)
- KSR1 (kinase suppressor of ras 1)
- KSR2 (kinase suppressor of ras 2)
- LIPC (lipase C, hepatic type)
- LIPE (lipase E, hormone sensitive type)
- LIPF (lipase F, gastric type)
- LIPG (lipase G, endothelial type)
- LPL (lipoprotein lipase)
- MOGAT1 (monoacylglycerol O-acyltransferase 1)
- MOGAT2 (monoacylglycerol O-acyltransferase 2)
- MOGAT3 (monoacylglycerol O-acyltransferase 3)
- MYO9A (myosin IXA)
- MYO9B (myosin IXB)
- PCYT1A (phosphate cytidylyltransferase 1A, choline)
- PDZD8 (PDZ domain containing 8)
- PGS1 (phosphatidylglycerophosphate synthase 1)
- PITPNM1 (phosphatidylinositol transfer protein membrane associated 1)
- PLCB1 (phospholipase C beta 1)
- PLCB2 (phospholipase C beta 2)
- PLCB3 (phospholipase C beta 3)
- PLCB4 (phospholipase C beta 4)
- PLCD1 (phospholipase C delta 1)
- PLCD3 (phospholipase C delta 3)
- PLCD4 (phospholipase C delta 4)
- PLCE1 (phospholipase C epsilon 1)
- PLCG1 (phospholipase C gamma 1)
- PLCG2 (phospholipase C gamma 2)
- PLCH1 (phospholipase C eta 1)
- PLCH2 (phospholipase C eta 2)
- PLCZ1 (phospholipase C zeta 1)
- PLEKHM1 (pleckstrin homology and RUN domain containing M1)
- PLEKHM1P1 (pleckstrin homology and RUN domain containing M1 pseudogene 1)
- PLEKHM3 (pleckstrin homology domain containing M3)
- PLPP1 (phospholipid phosphatase 1)
- PLPP2 (phospholipid phosphatase 2)
- PLPP3 (phospholipid phosphatase 3)
- PNLIP (pancreatic lipase)
- PNLIPRP1 (pancreatic lipase related protein 1)
- PNLIPRP2 (pancreatic lipase related protein 2 (gene/pseudogene))
- PNLIPRP3 (pancreatic lipase related protein 3)
- PNPLA2 (patatin like domain 2, triacylglycerol lipase)
- PNPLA3 (patatin like domain 3, 1-acylglycerol-3-phosphate O-acyltransferase)
- PNPLA4 (patatin like domain 4, phospholipase and triacylglycerol lipase)
- PRKCA (protein kinase C alpha)
- PRKCB (protein kinase C beta)
- PRKCD (protein kinase C delta)
- PRKCE (protein kinase C epsilon)
- PRKCG (protein kinase C gamma)
- PRKCH (protein kinase C eta)
- PRKCI (protein kinase C iota)
- PRKCQ (protein kinase C theta)
- PRKCZ (protein kinase C zeta)
- PRKD1 (protein kinase D1)
- PRKD2 (protein kinase D2)
- PRKD3 (protein kinase D3)
- RACGAP1 (Rac GTPase activating protein 1)
- RAF1 (Raf-1 proto-oncogene, serine/threonine kinase)
- RAPGEF2 (Rap guanine nucleotide exchange factor 2)
- RASGRP1 (RAS guanyl releasing protein 1)
- RASGRP2 (RAS guanyl releasing protein 2)
- RASGRP3 (RAS guanyl releasing protein 3)
- RASGRP4 (RAS guanyl releasing protein 4)
- RASSF1 (Ras association domain family member 1)
- RASSF5 (Ras association domain family member 5)
- ROCK1 (Rho associated coiled-coil containing protein kinase 1)
- ROCK2 (Rho associated coiled-coil containing protein kinase 2)
- SGMS1 (sphingomyelin synthase 1)
- SGMS2 (sphingomyelin synthase 2)
- SNTG1 (syntrophin gamma 1)
- STAC (SH3 and cysteine rich domain)
- STAC2 (SH3 and cysteine rich domain 2)
- STAC3 (SH3 and cysteine rich domain 3)
- TNS2 (tensin 2)
- TRPC3 (transient receptor potential cation channel subfamily C member 3)
- TRPC6 (transient receptor potential cation channel subfamily C member 6)
- TRPC7 (transient receptor potential cation channel subfamily C member 7)
- UNC13A (unc-13 homolog A)
- UNC13B (unc-13 homolog B)
- UNC13C (unc-13 homolog C)
- VAV1 (vav guanine nucleotide exchange factor 1)
- VAV2 (vav guanine nucleotide exchange factor 2)
- VAV3 (vav guanine nucleotide exchange factor 3)
